Gene set: host cell presynaptic membrane
Species: Homo sapiens
Database: Harmonizome dataset COMPARTMENTS Curated Protein Localization Evidence Scores
Description: A specialized area of membrane of the host axon terminal that faces the plasma membrane of the host neuron or muscle fiber with which the axon terminal establishes a synaptic junction; many host synaptic junctions exhibit structural presynaptic characteristics, such as conical, electron-dense internal protrusions, that distinguish it from the remainder of the axon plasma membrane. (Gene Ontology, GO_0044231)
Set type: cellular component
Association: protein-cellular component associations by integrating evidence from manual literature curation
Measurement: association by literature curation

Genes (1):
- PI4K2A (phosphatidylinositol 4-kinase type 2 alpha)
